microRNA set: INTS13
Species: Homo sapiens
Database: miEAA, miRTarBase mature

microRNAs (30):
hsa-miR-105-5p, hsa-miR-1273h-5p, hsa-miR-149-3p, hsa-miR-30b-3p, hsa-miR-30c-1-3p, hsa-miR-30c-2-3p, hsa-miR-3122, hsa-miR-3689a-3p, hsa-miR-3689b-3p, hsa-miR-3689c, hsa-miR-371a-5p, hsa-miR-371b-5p, hsa-miR-372-5p, hsa-miR-373-5p, hsa-miR-3913-5p, hsa-miR-450a-1-3p, hsa-miR-4728-5p, hsa-miR-5004-5p, hsa-miR-616-5p, hsa-miR-6513-5p, hsa-miR-6779-5p, hsa-miR-6780a-5p, hsa-miR-6785-5p, hsa-miR-6788-5p, hsa-miR-6799-5p,
hsa-miR-6883-5p, hsa-miR-7106-5p, hsa-miR-7154-3p, hsa-miR-7853-5p, hsa-miR-887-5p
